# retinitis pigmentosa 37

Organism: Rattus norvegicus
Source: Rat Genome Database disease ontology annotations
Evidence codes: ISO sequence orthology

A retinitis pigmentosa that has material basis in mutation in the NR2E3 gene on chromosome 15q23.

Genes annotated directly (1):
- Nr2e3 (nuclear receptor subfamily 2, group E, member 3): ISO from CTD; ISO from OMIM; ISO from ClinVar PMID:10655056

Identifier: DOID:0110399
Synonyms: RP37
Parent terms: is a autosomal dominant disease; is a autosomal recessive disease; is a retinitis pigmentosa
